Organism: Homo sapiens
Source: Enrichr library Rare Diseases GeneRIF ARCHS4 Predictions
Set type: genes associated with a disease
Resource: https://www.ncbi.nlm.nih.gov/gene/about-generif

Genes (200):
ABCC1, ACTN1, ACTN4, ADAM15, ADAM9, AFF4, AGPAT3, AHNAK, AKT1, AKT1S1, ANAPC2, ANKRD52, ANO6, ANXA11, APH1A, ARHGAP35, ARHGEF11, ATP13A3, ATP2A2, ATXN7L3, BCL9L, BLTP2, CANT1, CAPN1, CAPN2,
CAPNS1, CAST, CD151, CDC42BPB, CDC50A, CENPB, CEP170B, CHD3, CHMP4B, CHPF2, CIC, CLPTM1, CNOT12, CTNNA1, DLST, DNM2, DVL3, ECE1, EHBP1L1, EHD2, EIF4G1, ERF, ERGIC1, ESYT2, FAM120A,
FBRS, FLII, FLNA, FLNB, FOSL2, FURIN, GAK, GANAB, GBF1, GIPC1, GNB1, GNB2, GNG12, GNS, GPR107, GRINA, HDLBP, HTT, IGF2R, IL13RA1, INF2, INPPL1, INTS1, ISY1-RAB43, ITGA3,
ITGB1, ITGB5, ITPKC, ITPR3, KDM2A, KDM5C, KHNYN, KIF13A, KIF1C, KIRREL1, LAMB2, LAMC1, LAMP1, LASP1, LMNA, LRP1, LRP10, LRRC59, MAFK, MAPKAPK2, MGAT1, MGAT4B, MICALL1, MINK1, MMP14,
MOGS, MPRIP, MVP, MYH9, MYO1C, MYOF, NACC1, NCOR2, NDST1, NFE2L1, NIBAN2, NOP9, NOTCH2, NUCB1, NUMA1, OGDH, OGFR, OSMR, P4HB, PACS1, PACSIN2, PCNX3, PHRF1, PICALM, PIEZO1,
PLCB3, PLEKHM2, PLXNB2, PNPLA6, PPARD, PRRC2A, PTPN23, PVR, PXDC1, PXN, RAB11FIP5, RAB1B, RAB35, RAB5B, RAB5C, RAD23B, RARG, RPS6KA4, RRBP1, RXRA, SBF1, SBNO2, SCAF1, SDC1, SDC4,
SDF4, SEC16A, SEC61A1, SEPTIN9, SERINC2, SH3BP5L, SH3PXD2A, SHC1, SKI, SLC12A4, SLC39A7, SLC4A2, SLC9A1, SMG5, SMTN, SNX33, SNX9, SPSB1, SUPT6H, SURF4, SZRD1, TAOK2, TBC1D2B, TBC1D9B, TFE3,
TGOLN2, TICAM1, TIMP2, TLN1, TMBIM1, TMEM127, TMEM184B, TMEM63B, TNIP1, TPCN1, TPM4, TRAPPC10, TRIM25, TRIO, TRIP10, TRIP12, UBE2Z, UBE3C, UPF1, WDR1, ZC3H7B, ZDHHC5, ZFP91, ZNF865, ZSWIM8

Gene set: Parathyroid carcinoma
